Macrophage, Lymph node
Homo sapiens, CellMarker 2.0

Cell Ontology: CL:0000235
Papers: Immunochemical localisation of cathepsin S, cathepsin L and MHC class II-associated p41 isoform of invariant chain in human lymph node tissue. Biological chemistry 2001 (PMID 11517933) | Immunodetection of aldose reductase in normal and diseased human liver. Histology and histopathology 2005 (PMID 15736047) | Does tumour necrosis factor-alpha inhibitor infliximab induce histological resolution of pulmonary sarcoid granulomas?. The clinical respiratory journal 2007 (PMID 20298289)
Tissue: Lymph node
Condition: normal

Marker genes (1):
- CD68 (CD68 molecule): experiment (PMID 11517933, 15736047, 20298289)
